ubiquitin-ubiquitin ligase activity (GO:0034450)
Mus musculus, miEAA, GO Annotations indirect mature

microRNAs (19):
mmu-miR-26a-5p mmu-miR-15a-5p mmu-miR-125a-5p mmu-miR-129-5p mmu-miR-450b-5p mmu-miR-146a-3p mmu-miR-1192 mmu-miR-495-3p mmu-miR-452-3p mmu-miR-362-5p mmu-miR-682 mmu-miR-124-3p mmu-miR-146a-5p mmu-miR-340-5p mmu-miR-5125 mmu-miR-144-3p mmu-miR-142a-5p mmu-miR-743a-3p mmu-miR-743b-3p
